ERIODICTYOL
Homo sapiens, DSigDB

Evidence: PubChem bioassay activity

Targets (12):
- PPP1CA (protein phosphatase 1 catalytic subunit alpha)
- POLK (DNA polymerase kappa): Potency 15.8489 uM; Potency 35.4813 uM
- POLI (DNA polymerase iota): Potency 50.1187 uM
- GFER (growth factor, augmenter of liver regeneration)
- POLH (DNA polymerase eta): Potency 22.3872 uM; Potency 75.6863 uM
- PSIP1 (PC4 and SRSF1 interacting protein 1)
- ALOX15 (arachidonate 15-lipoxygenase): Potency 10.0 uM
- GSTO1 (glutathione S-transferase omega 1)
- CYP3A4 (cytochrome P450 family 3 subfamily A member 4): Potency 39.8107 uM
- ALPI (alkaline phosphatase, intestinal): EC50_Mean 50.4 uM
- ALPL (alkaline phosphatase, biomineralization associated): EC50_Mean 81.8 uM
- ALPG (alkaline phosphatase, germ cell): EC50_Mean 60.3 uM
